Transcription factor: NPAS2 (neuronal PAS domain protein 2)
Species: Homo sapiens
Database: ChEA3 tissue library, circulatory
Content: genes co-expressed with the factor in samples of this tissue

Co-expressed genes (300):
KSR1 PCED1B PDLIM7 ACTN1 TRIM8 CAMTA2 NCKAP5L SPOCK1 SSBP3 SRF MLLT1 PACS1 PRKACA BMP1 TGFB1I1 BCL9L RUSC2 TMEM214 ZBTB4 KCTD21 ZNRF2P2 FOXP4 NLGN2 ROBO3 HSFX1
TCF7L1 CCDC92 MYPOP SORBS3 BCL9 ATG9B CNOT12 MRTFA MAPK7 SUFU ATAT1 DLGAP4 DVL3 BCL3 WIZ BET1L PLPPR2 LENG8 EHD2 KCTD11 TIMP2 AGPAT1 DNAJB5 NFE2L1 TMEM132A
SKI AC003682.17 WNK4 NRBP2 MARVELD1 MAPRE3 SCAF1 RAVER1 SDC3 GRIN2D GNB3 GLI2 RAI1 DLG4 CTIF TGFB1 AC093162.5 DTX2P1 MOB3A ZNF469 PARVA NACC1 CTC-281F24.5 ADAMTS10 ZNF703
ZMIZ2 ZSWIM4 CLIP3 TESK1 BAG3 PIP5K1C NAA60 TMEM256-PLSCR3 MNT BCORL1 FAM193B AC112497.1 SEC24D EPN1 TRIM62 NLRP1 ZBTB12 NTF4 TMEM184B KDELR1 POLD4 RRAS PPP1R9B PANX2 AC090958.5
MMP25 FHL3 HCG9P5 RP11-274B21.4 SYVN1 ZMIZ1 PPP2R5B C22orf15 MMP2 EFEMP2 RPS9P1 CHAC1 PRAF2 AC243587.1 HMGN2P5 GRAMD1A TMCC2 MSL1 AL049829.1 NACAD USP35 NPAS4 ZNF444 NDST1 RP11-5A19.5
RP5-878I13.2 HCG4P3 ZBTB7A ULK1 RP11-690I21.1 IL18BP ZNF513 MARK4 FBRSL1 LRFN3 MED25 ZFAND3 GAGE13 TFG USP21 GGN HIC1 ANKRD11 COL16A1 WBP1L FGFRL1 CC2D1A ELMOD1 RBMXL2 CEL
SPARC CBLN3 SIDT2 MGRN1 MNMIP1 TRPV4 AC145212.2 IL32 LTBP3 POFUT2 RIN3 BCKDK ZDHHC8 TNK2 TNFRSF1A MAP2K7 SYNPO ARR3 GAS2L2 NUMBL NUCB1 ZBTB45 SAMD4B CTDNEP1 CNTNAP1
RXRB CTD-2509G16.3 MAGED4 PCGF2 RP11-274B21.3 PTGS1 FAM219A ZDHHC9 MIER2 INHBE CACNB1 RCN3 AFAP1 ADM2 MLXIP SEC16A GNA12 SYNGAP1 SH3PXD2A FHIP2B PPARD FABP6 AC073415.2 DACT1 PHLDA3
CERCAM CTXN1 CD99 CYP26B1 SLC39A7 DNAJC30 PRMT2IP SH3GL1 PLXNB3 ABL1 AP000889.1 MAP2K5 DAP KCNC3 SPOCD1 P3H4 AGPAT3 RP11-495P10.9 FOXC2 SHB MAP4 MN1 MAGED4B IQSEC2 INPPL1
NPDC1 OR2I1 SCMH1 PLXNA3 SNAI1 SMG6 FNTB C22orf23 SSR4P1 CREB3L2 VPS9D1 CNN1 SHANK3 TMEM240 RTL8C PAK4 GGA3 SLC16A3 MOSPD3 AC006987.6 SIRPA CTB-60B18.23 CGB7 MAGED1 P4HB
SSH1 NPIPB11 AC006987.4 SEMA4G ENTREP3 ARSA NEFH MAML1 NECAB2 GOLGA2P7 BAHD1 RP11-252A24.8 RP11-434D2.10 RP11-1166P10.1 PKNOX2 MAP1S PCK2 TPBGL F8A3 CYB5R3 SPPL2B RASA4DP PRR12 COL5A1 ZNF579
DUSP8P5 AQP10 GABBR1 FGF11 ZNF580 MED15 TSC22D4 AZIN2 MAP3K10 SHISA4 ADGRA2 ZNF865 CDRT15P1 LIMS2 UBALD1 FIZ1 TEAD3 AHDC1 PIAS3 MCU SLC9A1 GTPBP2 IKZF4 CLSTN1 FSCN1
